Relations of Homo sapiens SLC6A6 in MSigDB transcription factor motif sets, through Pathway Commons

SLC6A6 has its expression controlled by NR1H4.